dendrite cytoplasm (GO:0032839)
Homo sapiens, miEAA, GO Annotations indirect mature

microRNAs (204):
hsa-miR-548y, hsa-miR-4691-5p, hsa-miR-139-5p, hsa-miR-4686, hsa-miR-298, hsa-miR-105-3p, hsa-miR-372-5p, hsa-miR-548ar-5p, hsa-miR-27b-3p, hsa-miR-5581-3p, hsa-miR-1324, hsa-miR-6733-3p, hsa-miR-548k, hsa-miR-586, hsa-miR-1226-3p, hsa-miR-6875-3p, hsa-miR-582-5p, hsa-miR-548o-5p, hsa-miR-5703, hsa-miR-548bb-5p, hsa-miR-3606-5p, hsa-miR-4678, hsa-miR-548i, hsa-miR-938, hsa-miR-5011-5p,
hsa-miR-3183, hsa-miR-206, hsa-miR-493-3p, hsa-miR-6726-3p, hsa-miR-3149, hsa-miR-548j-5p, hsa-miR-345-5p, hsa-miR-7111-3p, hsa-miR-4516, hsa-miR-148b-3p, hsa-miR-559, hsa-miR-3692-5p, hsa-miR-101-3p, hsa-miR-9-5p, hsa-miR-197-3p, hsa-miR-4531, hsa-miR-6773-3p, hsa-miR-5689, hsa-miR-548av-5p, hsa-miR-374b-3p, hsa-miR-329-3p, hsa-miR-147a, hsa-miR-4659b-3p, hsa-miR-222-3p, hsa-miR-6769b-3p,
hsa-miR-4775, hsa-miR-338-3p, hsa-miR-548b-5p, hsa-miR-6780a-3p, hsa-miR-1255b-2-3p, hsa-miR-6854-5p, hsa-miR-6792-3p, hsa-miR-548am-5p, hsa-miR-888-5p, hsa-miR-4768-5p, hsa-miR-10a-5p, hsa-miR-6886-3p, hsa-miR-6750-5p, hsa-miR-340-5p, hsa-miR-4778-3p, hsa-miR-8064, hsa-miR-5699-3p, hsa-miR-216b-3p, hsa-miR-548ap-5p, hsa-miR-3974, hsa-miR-548as-5p, hsa-miR-200b-5p, hsa-miR-6748-3p, hsa-miR-23a-3p, hsa-miR-410-3p,
hsa-miR-6511a-5p, hsa-miR-548ae-5p, hsa-miR-548an, hsa-miR-3713, hsa-miR-5193, hsa-miR-548a-5p, hsa-miR-548ay-5p, hsa-let-7f-2-3p, hsa-miR-1278, hsa-miR-5589-5p, hsa-miR-3166, hsa-miR-144-3p, hsa-miR-503-5p, hsa-miR-9500, hsa-miR-4684-5p, hsa-miR-93-3p, hsa-miR-4305, hsa-miR-6757-3p, hsa-miR-1185-1-3p, hsa-miR-4434, hsa-miR-1238-3p, hsa-miR-4764-5p, hsa-miR-6071, hsa-miR-3121-5p, hsa-miR-4733-5p,
hsa-miR-186-5p, hsa-miR-8054, hsa-miR-574-5p, hsa-miR-3650, hsa-miR-190a-3p, hsa-miR-4499, hsa-miR-378a-3p, hsa-miR-548au-5p, hsa-miR-2909, hsa-miR-548ak, hsa-miR-335-5p, hsa-miR-92a-3p, hsa-miR-4524a-5p, hsa-miR-3911, hsa-miR-548aq-5p, hsa-miR-6511b-5p, hsa-miR-7847-3p, hsa-miR-6809-3p, hsa-miR-4519, hsa-miR-495-3p, hsa-miR-4659a-3p, hsa-miR-582-3p, hsa-miR-548d-5p, hsa-miR-1277-5p, hsa-miR-6881-3p,
hsa-miR-1228-3p, hsa-miR-365b-5p, hsa-miR-375-3p, hsa-miR-194-5p, hsa-miR-5590-3p, hsa-miR-6892-3p, hsa-miR-944, hsa-miR-136-3p, hsa-miR-6770-5p, hsa-miR-1910-3p, hsa-miR-3177-5p, hsa-miR-4274, hsa-miR-4696, hsa-miR-548c-5p, hsa-miR-205-5p, hsa-miR-6728-3p, hsa-miR-128-3p, hsa-miR-3714, hsa-miR-4788, hsa-miR-4528, hsa-miR-448, hsa-miR-6749-3p, hsa-miR-4524b-5p, hsa-miR-32-3p, hsa-miR-449b-3p,
hsa-miR-548ab, hsa-miR-382-3p, hsa-miR-370-5p, hsa-miR-634, hsa-miR-6822-5p, hsa-miR-124-3p, hsa-miR-6716-5p, hsa-miR-769-5p, hsa-miR-496, hsa-miR-670-3p, hsa-miR-362-3p, hsa-miR-1185-2-3p, hsa-miR-5584-5p, hsa-miR-3157-3p, hsa-miR-651-5p, hsa-miR-3133, hsa-miR-142-5p, hsa-miR-548w, hsa-miR-4421, hsa-miR-6865-3p, hsa-miR-3140-3p, hsa-miR-4742-3p, hsa-miR-494-3p, hsa-miR-4731-5p, hsa-miR-548l,
hsa-miR-28-3p, hsa-miR-6867-5p, hsa-miR-513a-5p, hsa-miR-200a-5p, hsa-miR-5688, hsa-miR-365a-5p, hsa-miR-1193, hsa-miR-3613-3p, hsa-miR-8485, hsa-miR-4711-5p, hsa-miR-6833-3p, hsa-miR-644a, hsa-miR-548h-5p, hsa-miR-3162-5p, hsa-miR-617, hsa-miR-377-3p, hsa-miR-520f-5p, hsa-miR-4666a-5p, hsa-miR-4463, hsa-miR-1-3p, hsa-miR-185-5p, hsa-miR-493-5p, hsa-miR-548c-3p, hsa-miR-4668-5p, hsa-miR-151a-3p,
hsa-miR-874-3p, hsa-miR-548ad-5p, hsa-miR-3692-3p, hsa-miR-4723-3p
